# hereditary spherocytosis type 4

Organism: Mus musculus
Source: Rat Genome Database disease ontology annotations
Evidence codes: IAGP association of genotype and phenotype; ISO sequence orthology

A hereditary spherocytosis that has material basis in an autosomal dominant mutation of the SLC4A1 gene on chromosome 17q21.31.

Genes annotated directly (2):
- Slc4a1 (solute carrier family 4 (anion exchanger), member 1): IAGP from MouseDO; ISO from CTD; ISO from OMIM; 1 more
- Slc7a7 (solute carrier family 7 (cationic amino acid transporter, y+ system), member 7): ISO from ClinVar PMID:18716612

Identifier: DOID:0110919
Synonyms: hereditary spherocytosis 4; HS4; SPH4; spherocytosis type 4
Parent terms: is a autosomal dominant disease; is a hereditary spherocytosis
